Gene list: regulation of cellular component movement (GO:0051270)
Species: Caenorhabditis elegans
Database: WormEnrichr library GO Biological Process GeneRIF Predicted zscore
Set type: genes predicted for the term from their co-expression with genes already linked to it

Genes (200):
plx-2, unc-103, plc-1, rbf-1, unc-104, jip-1, Y64G10A.7, unc-13, unc-73, feh-1, Y43F8C.3, unc-36, zoo-1, kcc-2, tmc-1, par-1, unc-9, F32B5.7, sem-4, dgk-5, ptl-1, H10E21.5, gei-1, unc-16, twk-2,
dlk-1, mgl-3, mfsd-6, unc-79, ckr-2, bam-2, syg-1, pde-3, frm-8, jac-1, camt-1, fmil-1, unc-68, T23F2.2, nlg-1, hda-4, acy-1, dyc-1, clh-2, C03H5.6, ceh-18, dmsr-8, nca-2, arcp-1, atgp-1,
dgk-1, vab-19, mgl-2, bug-1, cla-1, plx-1, unc-31, nep-21, lrk-1, tpa-1, unc-44, DH11.5, xbx-5, cest-19, F22B7.1, gcy-15, che-3, dapk-1, dre-1, nhl-1, ptp-3, cpna-5, H11E01.3, nlr-1, marc-5,
ZK131.11, unc-82, rgs-6, dep-1, max-1, unc-7, kin-29, slo-2, exc-7, pde-1, ncx-2, kin-1, gfrl-1, dgk-3, abts-1, daf-5, clip-1, zag-1, jnk-1, ilcr-1, pll-1, unc-53, tub-2, hif-1, gbb-2,
gldi-9, tom-1, cgef-1, prmn-1, inx-1, lev-10, shn-1, apa-2, T28D6.5, F54G2.1, aex-3, rhgf-1, rig-6, mig-39, dnbp-1, twk-39, unc-18, egl-8, qui-1, trk-1, lad-2, dop-5, klu-1, rimb-1, wdfy-3,
rbc-1, F28E10.1, sipa-1, dyn-1, wdr-62, gap-1, dpf-1, cpna-4, zfh-2, unc-41, grh-1, rpy-1, egl-2, cdh-8, cfi-1, nhr-1, ubc-17, gbb-1, pitp-1, lin-2, prhg-1, tag-180, lin-59, ptr-19, tax-6,
nhr-41, rig-3, olrn-1, nep-2, myrf-2, sma-9, acy-3, egl-19, B0198.3, ace-2, grk-2, hlh-30, gon-1, unc-14, pde-6, cdh-1, unc-10, mpz-1, slo-1, ccb-1, unc-49, ptp-1, frm-3, egl-10, K05F1.6,
syd-1, K09F5.6, nep-11, rpm-1, unc-2, jph-1, trp-2, ida-1, lgc-39, sad-1, unc-33, T28D6.4, mca-3, ptr-5, nrx-1, unc-80, lin-14, klp-4, pde-4, abts-3, Y54G2A.26, cdh-5, unc-70, kcnl-1, pdfr-1
